Organism: Saccharomyces cerevisiae
Source: YeastEnrichr library GO Biological Process 2018
Set type: genes annotated to a Gene Ontology biological process

Genes (9):
- KIC1 (putative serine/threonine protein kinase KIC1)
- CDC37 (Hsp90 co-chaperone CDC37)
- STE50 (Ste50p)
- SPS1 (putative serine/threonine protein kinase SPS1)
- HOG1 (mitogen-activated protein kinase HOG1)
- STE11 (mitogen-activated protein kinase kinase kinase STE11)
- STE7 (mitogen-activated protein kinase kinase STE7)
- SSK22 (mitogen-activated protein kinase kinase kinase SSK22)
- SSK2 (mitogen-activated protein kinase kinase kinase SSK2)

Gene set: MAPK cascade (GO:0000165)
